Organism: Nakaseomyces glabratus CBS 138
Source: Gene Ontology annotations
Aspect: molecular function
Evidence codes: IEA electronic annotation

Genes annotated directly (1):
- GCN5: enables, IEA

GO term: histone H3K14 acetyltransferase activity
Catalysis of the reaction: acetyl-CoA + histone H3 L-lysine (position 14) = CoA + histone H3 N6-acetyl-L-lysine (position 14).
Identifier: GO:0036408
Synonyms: histone acetylase activity (H3-K14 specific); histone acetyltransferase activity (H3-K14 specific); histone H3-K14 acetyltransferase activity; histone lysine N-acetyltransferase activity (H3-K14 specific)
Parent terms: is a histone H3 acetyltransferase activity
